Set: Nucleotide salvage
Species: Homo sapiens
Database: Harmonizome dataset Reactome Pathways 2024
Description: Any process which produces a nucleotide, a compound consisting of a nucleoside that is esterified with (ortho)phosphate or an oligophosphate at any hydroxyl group on the glycose moiety, from derivatives of it without de novo synthesis. (Gene Ontology, GO_0043173)
Link: https://reactome.org/PathwayBrowser/#/R-HSA-8956321
Set type: pathway
Association: protein-pathway associations from curated pathways
Measurement: association by literature curation

Genes (23):
- UCK2 (uridine-cytidine kinase 2)
- GMPR2 (guanosine monophosphate reductase 2)
- CDA (cytidine deaminase)
- TK1 (thymidine kinase 1)
- UPP1 (uridine phosphorylase 1)
- PUDP (pseudouridine 5'-phosphatase)
- DGUOK (deoxyguanosine kinase)
- PNP (purine nucleoside phosphorylase)
- UPP2 (uridine phosphorylase 2)
- UCKL1 (uridine-cytidine kinase 1 like 1)
- UCK1 (uridine-cytidine kinase 1)
- DCK (deoxycytidine kinase)
- GMPR (guanosine monophosphate reductase)
- TK2 (thymidine kinase 2)
- APRT (adenine phosphoribosyltransferase)
- AMPD3 (adenosine monophosphate deaminase 3)
- HPRT1 (hypoxanthine phosphoribosyltransferase 1)
- AMPD1 (adenosine monophosphate deaminase 1)
- ADK (adenosine kinase)
- MAPDA (N6-Methyl-AMP deaminase)
- ADA (adenosine deaminase)
- AMPD2 (adenosine monophosphate deaminase 2)
- TYMP (thymidine phosphorylase)
